LTBR
Homo sapiens, miEAA, NPInter precursor

microRNAs (3):
hsa-mir-148a, hsa-mir-148b, hsa-mir-196a-2
